intramolecular transferase activity
Candida dubliniensis CD36, Gene Ontology annotations

Catalysis of the transfer of a functional group from one position to another within a single molecule.

Identifier: GO:0016866
Synonyms: mutase activity
Parent terms: is a isomerase activity
Child terms with annotated genes: chorismate mutase activity (1); pseudouridine synthase activity (2); intramolecular phosphotransferase activity (5)
Aspect: molecular function
Evidence codes: IEA electronic annotation

Genes annotated directly (1):
- ERG7 (lanosterol synthase): enables, IEA

Further genes annotated to more specific terms (8):
CD36_46420, GPM2, AGM1, GPM1, CD36_07050, PGM2, CD36_87400, PHA2
